Gene list: RD
Species: Homo sapiens
Database: Harmonizome dataset GDSC Cell Line Gene Expression Profiles
Set type: cell line
Association: gene-cell line associations by differential expression of gene across cell lines
Measurement: gene expression by microarray

High expression (223):
DES, TLL2, CHRNA1, PDLIM3, OLFML2B, TTN, MYH3, MAP2K1, PRKG1, RYR1, CASQ2, PYGM, MYL1, STK25, KLHL41, MYOZ1, PKNOX2, CHRND, CKM, DUSP13B, CHRNB1, ENO3, TIMM22, SNTG1, SEPTIN4,
MYL11, MYOG, SYNPO2L, COL15A1, ACTA1, CSRP3, ZNF668, MYBPH, SMARCD3, HRC, ATP2A1, BIN1, FRMPD1, TNNC2, PITX3, MYOD1, MYH8, ACTC1, TNNT2, NGFR, SGCA, CDH15, NEB, ARPP21, APOBEC2,
EDN3, GIGYF2, MSTN, COX6A2, SIX1, TNNI1, AGTR2, MAGEL2, RAPSN, CAV3, SIRT2, MYL6B, SIX2, ALPK3, EDNRA, CUZD1, VASH2, RASSF4, TBC1D13, REEP1, SCN9A, ACTN3, SEMA6B, VASH1, MUSK,
RGR, PVALB, PSMD1, AAMP, FLNC, IL17B, NES, MYL4, FKBP14, SCRN1, CAP2, SMPX, NCOA1, MMP11, KCNN3, MYOZ2, SLC26A4, ADORA1, SEPTIN11, HYMAI, ZNF106, RTN2, SNRPN, SCN5A, GBF1,
KCNJ6, JAM3, TNNT3, CDK6, DMPK, ALAS2, PPFIA4, TSPAN9, ACTN2, SPATS2L, SPATA6, RBFOX1, IGF2, IGF2-AS, PPP3CB, CACNA1S, SLN, PPM1F, DENND2B, SEMA6C, LEFTY1, PBXIP1, SCLY, LDB3, KLHL29,
CDX4, TTLL4, LAMA2, LGR5, GPR153, THBS3, MYOM1, SRPK3, SH3PXD2A, LSP1, GPC3, COL26A1, GPC1, SDK2, PLAGL1, UROS, MCAM, TCAP, ZNF556, EXTL2, ITGB1BP2, NAV1, COL3A1, TNNI2, PREP,
AHDC1, TNNT1, DAG1, MAGED2, SKP2, AK1, SEMA4C, MARCHF3, SLC38A4, TMCC2, RBFOX2, BRD3, TULP4, RGS16, ASXL2, PAX2, ACVR2A, BMPR2, ATG4B, KRT76, SLC6A16, FABP3, CEACAM21, MAP1A, POU4F1,
SMAD1, NCALD, ASIC4, AGO3, HEY1, TBC1D2B, SLC38A6, FSCN1, SCNN1D, SPOCK2, INTS9, ILKAP, NNAT, SERPINI1, NPTX2, SNHG14, KPNA6, GAS1, COL14A1, IFFO1, NPY, PSPN, VAX2, AQP1, FGFR4,
SH3GL1, RGS3, HIP1, CTTNBP2NL, PKIA, MAP4K4, CDK14, TRPC2, CACNG1, MAP7D1, MEST, CCDC102B, KAZALD1, IFT22, PHACTR4, DOK1, SCN7A, NOTCH1, ADRA1B, TRAPPC12, AMPD1, ASNSD1, CORO7

Low expression (126):
- PIK3CB (phosphatidylinositol-4,5-bisphosphate 3-kinase catalytic subunit beta)
- CYP17A1 (cytochrome P450 family 17 subfamily A member 1)
- TMEM184C (transmembrane protein 184C)
- PITRM1 (pitrilysin metallopeptidase 1)
- FLNB (filamin B)
- ARPP19 (cAMP regulated phosphoprotein 19)
- NIT2 (nitrilase family member 2)
- OPHN1 (oligophrenin 1)
- ALG13 (ALG13 UDP-N-acetylglucosaminyltransferase subunit)
- B4GALT7 (beta-1,4-galactosyltransferase 7)
- GALC (galactosylceramidase)
- EFNB2 (ephrin B2)
- MLH3 (mutL homolog 3)
- USP22 (ubiquitin specific peptidase 22)
- PIGB (phosphatidylinositol glycan anchor biosynthesis class B)
- GP5 (glycoprotein V platelet)
- ABCA5 (ATP binding cassette subfamily A member 5)
- SRPK1 (SRSF protein kinase 1)
- TFCP2 (transcription factor CP2)
- TATDN2 (TatD DNase domain containing 2)
- PRKAA2 (protein kinase AMP-activated catalytic subunit alpha 2)
- F5 (coagulation factor V)
- TNFRSF11B (TNF receptor superfamily member 11b)
- FUT8 (fucosyltransferase 8)
- ERC1 (ELKS/RAB6-interacting/CAST family member 1)
- ERMP1 (endoplasmic reticulum metallopeptidase 1)
- NFKBIE (NFKB inhibitor epsilon)
- GTPBP3 (GTP binding protein 3, mitochondrial)
- CYP3A43 (cytochrome P450 family 3 subfamily A member 43)
- IMPA1 (inositol monophosphatase 1)
- BTNL3 (butyrophilin like 3)
- SSR1 (signal sequence receptor subunit 1)
- SNAPC5 (small nuclear RNA activating complex polypeptide 5)
- KIAA1217 (KIAA1217)
- TPMT (thiopurine S-methyltransferase)
- MTO1 (mitochondrial tRNA translation optimization 1)
- MRPL58 (mitochondrial ribosomal protein L58)
- BIRC3 (baculoviral IAP repeat containing 3)
- COMMD1 (copper metabolism domain containing 1)
- FBXL4 (F-box and leucine rich repeat protein 4)
- L3MBTL1 (L3MBTL histone methyl-lysine binding protein 1)
- H3C10 (H3 clustered histone 10)
- KCNMB3 (potassium calcium-activated channel subfamily M regulatory beta subunit 3)
- PGLYRP4 (peptidoglycan recognition protein 4)
- SLC7A1 (solute carrier family 7 member 1)
- SLCO1A2 (solute carrier organic anion transporter family member 1A2)
- FGFR2 (fibroblast growth factor receptor 2)
- CCR9 (C-C motif chemokine receptor 9)
- IL22 (interleukin 22)
- CYTH4 (cytohesin 4)
- EEF1E1 (eukaryotic translation elongation factor 1 epsilon 1)
- EXOC6B (exocyst complex component 6B)
- RNF6 (ring finger protein 6)
- RAD50 (RAD50 double strand break repair protein)
- ALOXE3 (arachidonate epidermal lipoxygenase 3)
- MMP25 (matrix metallopeptidase 25)
- CSF2RB (colony stimulating factor 2 receptor subunit beta)
- ICE2 (interactor of little elongation complex ELL subunit 2)
- ANKRD27 (ankyrin repeat domain 27)
- GNG3 (G protein subunit gamma 3)
- VPS13D (vacuolar protein sorting 13 homolog D)
- APOM (apolipoprotein M)
- SDCCAG8 (SHH signaling and ciliogenesis regulator SDCCAG8)
- MED4 (mediator complex subunit 4)
- MAP3K2 (mitogen-activated protein kinase kinase kinase 2)
- GTF3A (general transcription factor IIIA)
- THOC7 (THO complex subunit 7)
- CBL (Cbl proto-oncogene)
- FOXP3 (forkhead box P3)
- OSGIN2 (oxidative stress induced growth inhibitor family member 2)
- MOCOS (molybdenum cofactor sulfurase)
- CCR2 (C-C motif chemokine receptor 2)
- TOMM70 (translocase of outer mitochondrial membrane 70)
- PAIP1 (poly(A) binding protein interacting protein 1)
- CD24 (CD24 molecule)
- GTF2A2 (general transcription factor IIA subunit 2)
- H2AC4 (H2A clustered histone 4)
- CGGBP1 (CGG triplet repeat binding protein 1)
- OPCML (opioid binding protein/cell adhesion molecule like)
- TYRP1 (tyrosinase related protein 1)
- CDC16 (cell division cycle 16)
- TNFSF18 (TNF superfamily member 18)
- DIO2 (iodothyronine deiodinase 2)
- FADS2 (fatty acid desaturase 2)
- FOXF2 (forkhead box F2)
- RNF111 (ring finger protein 111)
- PHF24 (PHD finger protein 24)
- KMT5A (lysine methyltransferase 5A)
- AMOT (angiomotin)
- CYP2C9 (cytochrome P450 family 2 subfamily C member 9)
- SDHA (succinate dehydrogenase complex flavoprotein subunit A)
- QTRT2 (queuine tRNA-ribosyltransferase accessory subunit 2)
- F11R (F11 receptor)
- PTPRS (protein tyrosine phosphatase receptor type S)
- GFOD1 (Gfo/Idh/MocA-like oxidoreductase domain containing 1)
- CPNE7 (copine 7)
- ASB7 (ankyrin repeat and SOCS box containing 7)
- CSF2 (colony stimulating factor 2)
- MTM1 (myotubularin 1)
- ABI1 (abl interactor 1)
- RAD51D (RAD51 paralog D)
- DOC2A (double C2 domain alpha)
- SPTLC2 (serine palmitoyltransferase long chain base subunit 2)
- RHOT1 (ras homolog family member T1)
- LAIR2 (leukocyte associated immunoglobulin like receptor 2)
- HNRNPAB (heterogeneous nuclear ribonucleoprotein A/B)
- USP29 (ubiquitin specific peptidase 29)
- GPR39 (G protein-coupled receptor 39)
- NACA2 (nascent polypeptide associated complex subunit alpha 2)
- CEACAM7 (CEA cell adhesion molecule 7)
- PRND (prion like protein doppel)
- TFG (trafficking from ER to golgi regulator)
- NR5A2 (nuclear receptor subfamily 5 group A member 2)
- SDHAP1 (SDHA pseudogene 1)
- CREBL2 (cAMP responsive element binding protein like 2)
- TVP23B (trans-golgi network vesicle protein 23 homolog B)
- PPP2R5E (protein phosphatase 2 regulatory subunit B'epsilon)
- ATXN7 (ataxin 7)
- MDM2 (MDM2 proto-oncogene)
- ZFP2 (ZFP2 zinc finger protein)
- ANKMY1 (ankyrin repeat and MYND domain containing 1)
- SUPT20H (SPT20 homolog, SAGA complex component)
- FARS2 (phenylalanyl-tRNA synthetase 2, mitochondrial)
- PEX7 (peroxisomal biogenesis factor 7)
- PPP2R5A (protein phosphatase 2 regulatory subunit B'alpha)
- CD2AP (CD2 associated protein)
